GO term: proteasome-activating activity
Species: Bos taurus
Database: Gene Ontology annotations
Description: Catalysis of the reaction: ATP + H2O = ADP + phosphate, which promotes unfolding of protein substrates, and channel opening of the core proteasome.
Identifier: GO:0036402
Synonyms: ATPase involved in positive regulation of proteasomal protein catabolic process; proteasomal ATPase activity; proteasome-activating ATPase activity
Parent terms: is a polypeptide conformation or assembly isomerase activity; is a ATP-dependent activity
Aspect: molecular function
Evidence codes: IBA biological aspect of ancestor; IEA electronic annotation; ISS sequence or structural similarity

Genes annotated directly (4):
- PSMC2 (proteasome 26S subunit, ATPase 2): enables, ISS; IBA; IEA
- PSMC4 (proteasome 26S subunit, ATPase 4): enables, IBA
- PSMC6 (proteasome 26S subunit, ATPase 6): enables, IBA
- PSMC5 (proteasome 26S subunit, ATPase 5): enables, IBA
